# kshv-miR-K12-11

Organism: Homo sapiens
Source: miRecords validated targets

Validated targets (4):
- BACH1 (BTB domain and CNC homolog 1): PMID 17881434
- LDOC1 (LDOC1 regulator of NFKB signaling): PMID 17881434
- MATR3 (matrin 3): PMID 17881434
- TM6SF1 (transmembrane 6 superfamily member 1): PMID 17881434
